Organism: Arabidopsis thaliana
Source: Gene Ontology annotations
Aspect: molecular function
Evidence codes: IBA biological aspect of ancestor; IDA direct assay; IEA electronic annotation; ISS sequence or structural similarity

Genes annotated directly (5):
- LYK4 (protein kinase family protein / peptidoglycan-binding LysM domain-containing protein): enables, IDA PMID:22744984; IBA
- LYK5 (Protein kinase superfamily protein): enables, IDA PMID:22744984; IDA PMID:25340959
- PR4 (pathogenesis-related 4): enables, IEA; ISS PMID:8118053
- CERK1: enables, IDA PMID:19951949; IDA PMID:20610395; IDA PMID:22654057; IDA PMID:22740685; 1 more
- LYM2 (lysm domain GPI-anchored protein 2 precursor): enables, IDA PMID:22744984; IBA

Genes annotated directly: enables, IEA (19):
- AT1G56680 (Chitinase family protein)
- AT2G43580 (Chitinase family protein)
- AT2G43590 (Chitinase family protein)
- AT2G43600 (Chitinase family protein)
- AT2G43610 (Chitinase family protein)
- AT2G43620 (Chitinase family protein)
- AT4G01040 (Glycosyl hydrolase superfamily protein)
- AT4G19720 (Glycosyl hydrolase family protein with chitinase insertion domain-containing protein)
- AT4G19730 (Glycosyl hydrolase superfamily protein)
- AT4G19740 (Glycosyl hydrolase superfamily protein)
- AT4G19750 (Glycosyl hydrolase family protein with chitinase insertion domain-containing protein)
- AT4G19760 (Glycosyl hydrolase family protein with chitinase insertion domain-containing protein)
- AT4G19770 (Glycosyl hydrolase family protein with chitinase insertion domain-containing protein)
- AT4G19800 (Glycosyl hydrolase family protein with chitinase insertion domain-containing protein)
- AT4G19820 (Glycosyl hydrolase family protein with chitinase insertion domain-containing protein)
- CHI (chitinase)
- ChiC (Glycosyl hydrolase family protein with chitinase insertion domain-containing protein)
- EP3 (homolog of carrot EP3-3 chitinase)
- HCHIB (basic chitinase)

GO term: chitin binding
Binding to chitin, a linear polysaccharide consisting of beta-(1->4)-linked N-acetyl-D-glucosamine residues.
Identifier: GO:0008061
Parent terms: is a carbohydrate derivative binding
